Organism: Drosophila melanogaster
Source: FlyEnrichr library GO Biological Process 2018
Set type: genes annotated to a Gene Ontology biological process

Genes (30):
- ago (archipelago)
- ara (araucan)
- caup (caupolican)
- chrb (charybde)
- cic (capicua)
- Csk (C-terminal Src kinase)
- dj-1beta (dj-1beta)
- FarO (Fatty acyl-CoA reductase in oenocytes)
- Fbxl7 (F-box and leucine-rich repeat protein 7)
- fkh (fork head)
- foxo (forkhead box, sub-group O)
- ft (fat)
- Gbp1 (Growth-blocking peptide 1)
- gig (gigas)
- hfp (half pint)
- Ide (Insulin degrading metalloproteinase)
- Ilp8 (Insulin-like peptide 8)
- Lgr3 (Leucine-rich repeat-containing G protein-coupled receptor 3)
- mirr (mirror)
- Mnt (Mnt)
- Pten (Phosphatase and tensin homolog)
- SCCRO3 (Squamous cell carcinoma-related oncogene 3)
- Schip1 (Schwannomin interacting protein 1)
- Scm (Sex comb on midleg)
- scyl (scylla)
- Sesn (Sestrin)
- sima (similar)
- spidey (spidey)
- Trc8 (TRC8 ring finger protein)
- Tsc1 (Tsc1)

Gene set: negative regulation of growth (GO:0045926)
